Organism: Homo sapiens
Source: Enrichr library huMAP
Set type: proteins that physically interact with the named protein or belong to its complex
Resource: http://proteincomplexes.org/

Genes (14):
FAU G3BP1 PES1 RPL11 RPL21 RPL27A RPL3 RPL3L RPS15A RPS27 RPS3 RPS5 RPS9 TUFM

Gene list: RPS20
